Organism: Homo sapiens
Source: Harmonizome dataset DGIdb Drug Targets 2026
Set type: drug
Association: protein-drug associations by data aggregation and curation
Measurement: association by data aggregation

Genes (8):
TOLLIP TGFB1 MAPK13 MAPK12 MAPK11 MAPK14 CYP1A2 HSD17B10

Gene set: PIRFENIDONE
Link: https://dgidb.org/results?searchType=drug&searchTerms=PIRFENIDONE
